ERCC6
Homo sapiens, miEAA, miRTarBase mature

microRNAs (2):
- hsa-miR-126-5p
- hsa-miR-4477a
